Gene set: Transport Of Organic Anions R-HSA-879518
Species: Homo sapiens
Database: Enrichr library Reactome 2022
Set type: genes taking part in a curated pathway
Resource: https://reactome.org/download-data

Genes (11):
NLRP3 SLC16A2 SLCO1A2 SLCO1B1 SLCO1B3 SLCO1C1 SLCO2A1 SLCO2B1 SLCO3A1 SLCO4A1 SLCO4C1
